PIP2(20:4(5Z,8Z,11Z,14Z)/18:0)
Homo sapiens, Harmonizome dataset HMDB Metabolites of Enzymes

Link: http://www.hmdb.ca/metabolites/HMDB10133
Set type: metabolite
Association: protein-metabolite associations by manual literature curation
Measurement: association by literature curation

Genes (80):
- ACAP1 (ArfGAP with coiled-coil, ankyrin repeat and PH domains 1)
- ASAP1 (ArfGAP with SH3 domain, ankyrin repeat and PH domain 1)
- ATP10A (ATPase phospholipid transporting 10A (putative))
- ATP10B (ATPase phospholipid transporting 10B (putative))
- ATP10D (ATPase phospholipid transporting 10D (putative))
- ATP11A (ATPase phospholipid transporting 11A)
- ATP11B (ATPase phospholipid transporting 11B (putative))
- ATP11C (ATPase phospholipid transporting 11C (ATP11C blood group))
- ATP8A1 (ATPase phospholipid transporting 8A1)
- ATP8A2 (ATPase phospholipid transporting 8A2)
- ATP8B1 (ATPase phospholipid transporting 8B1)
- ATP8B2 (ATPase phospholipid transporting 8B2)
- ATP8B3 (ATPase phospholipid transporting 8B3)
- ATP8B4 (ATPase phospholipid transporting 8B4 (putative))
- ATP9A (ATPase phospholipid transporting 9A)
- CAVIN2 (caveolae associated protein 2)
- INPP5D (inositol polyphosphate-5-phosphatase D)
- INPPL1 (inositol polyphosphate phosphatase like 1)
- PIGA (phosphatidylinositol glycan anchor biosynthesis class A)
- PIGB (phosphatidylinositol glycan anchor biosynthesis class B)
- PIGC (phosphatidylinositol glycan anchor biosynthesis class C)
- PIGF (phosphatidylinositol glycan anchor biosynthesis class F)
- PIGG (phosphatidylinositol glycan anchor biosynthesis class G (EMM blood group))
- PIGH (phosphatidylinositol glycan anchor biosynthesis class H)
- PIGL (phosphatidylinositol glycan anchor biosynthesis class L)
- PIGM (phosphatidylinositol glycan anchor biosynthesis class M)
- PIGN (phosphatidylinositol glycan anchor biosynthesis class N)
- PIGO (phosphatidylinositol glycan anchor biosynthesis class O)
- PIGQ (phosphatidylinositol glycan anchor biosynthesis class Q)
- PIGS (phosphatidylinositol glycan anchor biosynthesis class S)
- PIGT (phosphatidylinositol glycan anchor biosynthesis class T)
- PIGU (phosphatidylinositol glycan anchor biosynthesis class U)
- PIGV (phosphatidylinositol glycan anchor biosynthesis class V)
- PIGW (phosphatidylinositol glycan anchor biosynthesis class W)
- PIGX (phosphatidylinositol glycan anchor biosynthesis class X)
- PIGY (phosphatidylinositol glycan anchor biosynthesis class Y)
- PIGZ (phosphatidylinositol glycan anchor biosynthesis class Z (Gwada blood group))
- PIK3C3 (phosphatidylinositol 3-kinase catalytic subunit type 3)
- PIK3CA (phosphatidylinositol-4,5-bisphosphate 3-kinase catalytic subunit alpha)
- PIK3CB (phosphatidylinositol-4,5-bisphosphate 3-kinase catalytic subunit beta)
- PIK3CD (phosphatidylinositol-4,5-bisphosphate 3-kinase catalytic subunit delta)
- PIK3CG (phosphatidylinositol-4,5-bisphosphate 3-kinase catalytic subunit gamma)
- PIP4P1 (phosphatidylinositol-4,5-bisphosphate 4-phosphatase 1)
- PIP4P2 (phosphatidylinositol-4,5-bisphosphate 4-phosphatase 2)
- PISD (phosphatidylserine decarboxylase)
- PITPNA (phosphatidylinositol transfer protein alpha)
- PITPNB (phosphatidylinositol transfer protein beta)
- PITPNC1 (phosphatidylinositol transfer protein cytoplasmic 1)
- PITPNM1 (phosphatidylinositol transfer protein membrane associated 1)
- PITPNM2 (phosphatidylinositol transfer protein membrane associated 2)
- PITPNM3 (PITPNM family member 3)
- PLA1A (phospholipase A1 member A)
- PLCB1 (phospholipase C beta 1)
- PLCB2 (phospholipase C beta 2)
- PLCB3 (phospholipase C beta 3)
- PLCB4 (phospholipase C beta 4)
- PLCD1 (phospholipase C delta 1)
- PLCD3 (phospholipase C delta 3)
- PLCD4 (phospholipase C delta 4)
- PLCE1 (phospholipase C epsilon 1)
- PLCG1 (phospholipase C gamma 1)
- PLCG2 (phospholipase C gamma 2)
- PLCH1 (phospholipase C eta 1)
- PLCH2 (phospholipase C eta 2)
- PLCXD1 (phosphatidylinositol specific phospholipase C X domain containing 1)
- PLCXD2 (phosphatidylinositol specific phospholipase C X domain containing 2)
- PLCXD3 (phosphatidylinositol specific phospholipase C X domain containing 3)
- PLCZ1 (phospholipase C zeta 1)
- PLEKHA8 (pleckstrin homology domain containing A8)
- PLSCR1 (phospholipid scramblase 1)
- PLSCR2 (phospholipid scramblase 2)
- PLSCR3 (phospholipid scramblase 3)
- PLSCR4 (phospholipid scramblase 4)
- PLSCR5 (phospholipid scramblase family member 5)
- PLTP (phospholipid transfer protein)
- PREX1 (phosphatidylinositol-3,4,5-trisphosphate dependent Rac exchange factor 1)
- PTDSS1 (phosphatidylserine synthase 1)
- PTDSS2 (phosphatidylserine synthase 2)
- PTEN (phosphatase and tensin homolog)
- TPTE2 (transmembrane phosphoinositide 3-phosphatase and tensin homolog 2)
